# Microphthalmia syndromic 5

Organism: Homo sapiens
Source: Enrichr library Rare Diseases AutoRIF ARCHS4 Predictions
Set type: genes associated with a disease
Resource: https://amp.pharm.mssm.edu/geneshot/

Genes (200):
GPT2, CPB2, NLGN4X, TRIM24, SLCO1B1, C8A, SKA2, CHD7, HIP1, TMSB15A, PAICS, RPL41, AUTS2, GLDC, RP6-24A23.6, PIPOX, BCO1, TOMM70, KLHL23, COL4A6, HOMER2, ZNF521, HACD3, SALL4, KNG1,
DHFR, SLC16A1, SNX25, SON, SKIDA1, IL17RD, TMEM97, SP8, AGXT, WSCD1, ITIH4, ORM2, ZNF618, LRATD2, COX7C, RBPMS2, FGFBP3, SNRPD1, MT-ATP8, SLC22A1, ZIC5, IQCK, DMRTA1, ABCC6P1, QSER1,
NINL, MAT1A, CYP2C9, TCEAL9, GLI2, SLC25A13, GULP1, SNRPF, FTCD, SOX21, TEAD2, RCOR2, KNOP1, BAAT, SSB, ZNF532, AFDN, CSRP2, GLYATL1, RLBP1, MAGI1, AMBP, ID4, CHCHD3, GCSH,
ITGAV, ACVR2B, HRG, TRIM71, HNRNPA1, DLGAP5, GJC1, PTCH1, FAM181B, CKS2, PHLPP1, HAO1, WASF3, PROC, MTND4P20, LRP6, HSP90AA1, CDC25C, ALDH7A1, OTX1, HPD, CDH2, F2, APOC4-APOC2, MTA3,
VANGL2, SLC38A3, SOX9, LRIG1, HMGB3, FZD7, USP44, SEMA6A, DPYS, ITIH1, OSBPL1A, SLIT2, PLG, FRAS1, EFCAB7, NASP, CBX2, FGFR1, ZNF462, MSI2, ARL3, FGFR2, SMOC1, STRIP2, RASSF8,
FOXC1, RND2, LIN28A, SMO, PCGF2, MID1, LRRN1, SLC2A12, TICRR, TSPAN6, GLI3, BEX3, MEST, CDC25A, CACNG7, HS6ST3, NT5DC2, ACSM5, TCF7L1, SERPINA4, MYRIP, ITIH3, LIN28B, ADGRL2, ANGPTL3,
ABCB4, SERPINF1, SALL2, RGMA, MPDZ, LARP7, ATP5MF, RPL9, IGDCC3, PLEKHA5, CGNL1, LOC102724560, SERPINC1, ADH6, SDK2, RIDA, ALB, ACSS3, MYH10, ZIC3, SMARCC1, IGF2BP1, QKI, TMEM98, TRPM3,
BRWD1, TKTL1, HES1, UGT2B4, CECR2, F11, IRX2, SALL3, ZNF423, BCL9, HSPE1, PPIG, APOH, RP4-613B23.5, PON1, CACHD1, IGF2BP3, TNRC6A, FZD3, POU2F1, KIF1B, LGR4, PSIP1, SOX2, TLE1
